Organism: Homo sapiens
Source: DGIdb

Targets (11):
- BAX (BCL2 associated X, apoptosis regulator): NCI
- CSF2 (colony stimulating factor 2): NCI
- CXCR2 (C-X-C motif chemokine receptor 2): NCI
- ERBB2 (erb-b2 receptor tyrosine kinase 2): NCI
- GSR (glutathione-disulfide reductase): NCI
- GSTP1 (glutathione S-transferase pi 1): NCI
- MMP2 (matrix metallopeptidase 2): NCI
- MT-CO1 (mitochondrially encoded cytochrome c oxidase I): NCI
- NOS1 (nitric oxide synthase 1): NCI
- TSHB (thyroid stimulating hormone subunit beta): NCI
- XRCC1 (X-ray repair cross complementing 1): NCI

Compound: MECHLORETHAMINE
